Relations of Homo sapiens KY in MSigDB transcription factor motif sets, through Pathway Commons

KY has its expression controlled by E2F1; FOXF2; FOXO4; GTF3A; JUN; LEF1; MEF2A; NF1; REL; RELA; STAT1; STAT2; STAT4; STAT6; TCF4.